monodactyly
Mus musculus, Mouse Genome Informatics, Mammalian Phenotype annotations of single-gene genotypes

having only one toe or digit on each extremity

Identifier: MP:0003800
Synonyms: monodactylous
Parent terms: is a abnormal digit morphology

Genes whose perturbation gives this phenotype (1):
- Hoxa13 (homeobox A13): Hoxa13<Hd>/Hoxa13<Hd> PMID:5519671
